# P-type ion transporter activity

Organism: Mus musculus
Source: Gene Ontology annotations
Aspect: molecular function
Evidence codes: IEA electronic annotation

Enables the transfer of a solute or solutes from one side of a membrane to the other according to the reaction: ATP + H2O = ADP + phosphate, to directly drive the transport of ions across a membrane. The reaction is characterized by the transient formation of a high-energy aspartyl-phosphoryl-enzyme intermediate.

Genes annotated directly: enables, IEA (4):
- Atp13a2 (ATPase type 13A2)
- Atp13a3 (ATPase type 13A3)
- Atp13a4 (ATPase type 13A4)
- Atp13a5 (ATPase type 13A5)

Further genes annotated to more specific terms (29):
Atp7a, Atp2a3, Atp2a1, Atp4a, Atp1a1, Atp2b4, Atp2b2, Atp2c1, Atp5mg, Atp2a2, Atp1a3, Atp5f1e, Atp2c2, Tmem94, Atp6v0a4, Cpox, Atp1a4, Atp6v0b, Atp4b, Atp1b1, Anxa5, Atp6v0c, Atp2b3, Atp12a, Atp7b,
Atp1b3, Atp1b2, Atp1a2, Atp2b1

Identifier: GO:0015662
Synonyms: ATPase activity, coupled to transmembrane movement of ions, phosphorylative mechanism; P-type ATPase activity
Parent terms: is a P-type transmembrane transporter activity
Child terms with annotated genes: P-type calcium transporter activity (11); P-type proton-exporting transporter activity (8); P-type sodium transporter activity (9); P-type potassium transmembrane transporter activity (11); P-type magnesium transporter activity (1); P-type divalent copper transporter activity (1); P-type monovalent copper transporter activity (2); P-type manganese transporter activity (2)
